PMC7505550-mmc3.xlsx-Sars24h Vs Mock Down-Unnamed 0
Homo sapiens, Enrichr library Rummagene signatures

Study: PMC7505550
Set type: gene sets mined from supplementary tables of open-access papers
Resource: https://rummagene.com/

Labelled down (1082):
AAMP, AAR2, ABAT, ABCA4, ABCD2, ABCG1, ABHD14B, ACADSB, ACAT1, ACBD7, ACE2, ACO2, ACP2, ACSF2, ACSS1, ACVR1C, ADAMTS17, ADAMTS18, ADAMTS6, ADAMTS9, ADCK1, ADCY9, ADD3, ADGRL1, ADHFE1,
ADRA2C, AGA, AIFM1, AIFM3, AIM2, AK1, AK7, AK8, AKAP13, AKR1A1, ALDH6A1, ALDH9A1, ALDOA, AMT, ANAPC11, ANAPC5, ANKEF1, ANKFY1, ANKRD44, ANXA4, ANXA9, APH1B, APLP2, APOE, APOO,
APPL2, AQP4, ARHGAP11A, ARHGAP18, ARHGAP20, ARHGAP28, ARL2, ARMC1, ARMC2, ARMCX4, ARR3, ART3, ASAH1, ASB9, ASF1A, ASPH, ASXL3, ATE1, ATF7IP, ATG16L1, ATP11C, ATP13A4, ATP13A5, ATP1A2, ATP2B2,
ATP2B3, ATP5F1B, ATP5MC3, ATP6AP1, ATP6AP2, ATP6V0D1, ATP8A1, ATRAID, AUP1, AXIN2, B3GLCT, B9D1, BBS2, BBS9, BCHE, BCKDHA, BEX1, BEX2, BLNK, BLVRA, BLVRB, BMF, BRD1, BRME1, BSG,
BST2, BTC, BTN2A1, BTN2A2, BTN2A3P, BUB1B, C1QL3, C1S, CA14, CA2, CABCOCO1, CACHD1, CACNA2D3, CACNA2D4, CACNB2, CADPS2, CALM1, CALML4, CALN1, CALR, CAMK2G, CAMK4, CAPSL, CARMIL1, CASQ1,
CBX5, CBX7, CC2D2A, CCDC13, CCDC138, CCDC141, CCDC148, CCDC167, CCDC170, CCDC178, CCDC191, CCDC28B, CCDC33, CCDC40, CCNL2, CD164, CDC14B, CDC14C, CDCA7, CDH3, CDHR1, CDHR3, CDIN1, CDK14, CDK5RAP2,
CDKL2, CDO1, CEP128, CERKL, CFAP100, CFAP107, CFAP126, CFAP157, CFAP20, CFAP221, CFAP276, CFAP299, CFAP43, CFAP45, CFAP47, CFAP52, CFAP54, CFAP57, CFAP58, CFAP70, CFAP90, CFAP91, CHCHD3, CHCHD5, CHID1,
CHKA, CHMP2A, CHRAC1, CIAO2A, CIBAR2, CISD1, CKB, CKMT1A, CKMT1B, CLDN19, CLDN2, CLDN5, CLTRN, CLXN, CMKLR2, CMPK2, CNGB1, CNMD, CNPY4, CNTN5, COA3, COA5, COBLL1, COG4, COLEC12,
COLQ, COPS7A, COQ10A, COQ4, COQ5, COQ9, COX11, COX14, COX4I2, COX6A1, COX8A, CPA2, CPNE2, CPNE8, CPQ, CPS1, CPVL, CPXM2, CRADD, CRHR2, CRY2, CRYL1, CSE1L, CSF2RA, CST3,
CSTPP1, CTAGE1, CTAGE15, CTAGE4, CTAGE6, CTAGE8, CTAGE9, CTCF, CTDSPL, CTSC, CTSD, CTSL, CTSV, CTTN, CUL7, CUL9, CUX2, CYB5D1, CYB5D2, CYB5R1, CYB5R5, CYFIP1, CYFIP2, CYP27A1, CYP2C18,
CZIB, DAXX, DCAF8, DCUN1D2, DDOST, DDX60, DENND1A, DENND1B, DENND2C, DEPDC1, DEPDC7, DGAT2, DGKB, DGKG, DGLUCY, DHRS3, DHRS7B, DIAPH1, DIS3L, DLEC1, DMAC2, DMAP1, DMKN, DMRT1, DMRT3,
DMXL2, DNAAF1, DNAH11, DNAH12, DNAH3, DNAI1, DNAJB12, DNAJC19, DNALI1, DNMBP, DOCK5, DPAGT1, DPF2, DPM3, DPY19L2, DPY19L2P1, DPY19L2P2, DR1, DRC1, DRC9, DSN1, DYDC2, DYNC1I1, DYNLRB2, DZIP3,
EBF4, ECEL1, ECH1, ECHS1, ECSIT, EDA, EDF1, EEF1D, EEF2, EFHC2, EFNB3, EFR3B, EIF4G3, ELL3, ELOB, ELP6, EMP2, EMX2, ENPP1, ENPP5, EPAS1, EPB41L4B, EPHA4, EPHX1, EPHX2,
ERI3, ERMAP, ERMP1, ERP29, ESRRG, ETFA, ETFB, ETFDH, EXOC2, EXOC6, EXOSC10, EXTL2, EYA1, EYA2, F5, FABP5, FABP5P3, FABP6, FAM107A, FAM111A, FAM117A, FAM13C, FAM161A, FAM184A, FAM216B,
FAM227A, FAM234A, FAM47E, FAM47E-STBD1, FAM89A, FARS2, FAXDC2, FBLN1, FBXW9, FCHSD2, FDXACB1, FGD4, FGFR2, FH, FHAD1, FIS1, FLOT2, FLVCR2, FMN1, FNDC5, FOLR1, FRAS1, FREM2, FSTL4, FZD5,
GABRA3, GABRR1, GALM, GALNT12, GALNT5, GALT, GARNL3, GBA2, GCC1, GCLM, GDF11, GDPD1, GDPD2, GEMIN8, GIPC2, GLB1L2, GLT8D2, GMCL1, GMCL2, GMPS, GNB3, GNPAT, GOLM1, GON7, GOT1,
GPC6, GPD1L, GPI, GPLD1, GPM6A, GPR143, GPR155, GPR85, GRB14, GRHL1, GRIK1, GRN, GSTK1, GSTM2, GSTM4, GSTP1, GSTZ1, GTF2I, GTPBP8, GUK1, GUSB, H4C1, H4C11, H4C12, H4C13,
H4C14, H4C15, H4C16, H4C2, H4C3, H4C4, H4C5, H4C6, H4C8, H4C9, HACD3, HACL2, HDC, HECTD4, HEMK2, HERC1, HERC2, HERC6, HEXA, HIF3A, HIGD2A, HIGD2B, HIP1, HMGN2, HMGN3,
HNMT, HORMAD2, HPF1, HPGD, HPS4, HRH2, HS6ST3, HSD17B12, HSD17B4, HTR2C, HVCN1, HYCC1, HYDIN, ICMT, ID2, ID4, IDE, IDH1, IDH3G, IFI27, IFI27L1, IFI27L2, IFI30, IFIT1, IFIT1B,
IFT122, IFT172, IFT46, IGDCC3, IGFBP5, IGFBPL1, IGSF9, IK, IL5RA, ILK, INSR, INSYN2A, IPO13, IQCK, IRF6, ISYNA1, ITM2A, ITM2B, ITPKB, ITPR1, IVD, JAK2, KAT2A, KAT6B, KATNAL2,
KBTBD7, KCNA5, KCNB1, KCNE2, KCNIP1, KCNMA1, KDM5D, KDR, KIAA0753, KIAA1328, KIF23, KIF24, KIF4A, KIF4B, KIT, KIZ, KLHDC2, KLHDC8B, KLHL3, KMT2B, LAMB1, LAMTOR4, LARP4B, LDB2, LETMD1,
LGALS3BP, LGMN, LIM2, LINGO1, LINGO2, LMAN2, LMBRD1, LMO3, LMX1A, LPAR4, LRGUK, LRIT2, LRP2BP, LRRC18, LRRC27, LRRC52, LRRC57, LRRN2, LRRTM3, LRRTM4, LRSAM1, LTBP1, LYRM4, LYRM7, MAGED1,
MAGED2, MAGEH1, MANSC1, MAOA, MAP1A, MAP2K5, MAP2K6, MAP3K19, MAPK1, MARK3, MASP1, MBOAT1, MBOAT2, MCM3, MCRS1, MDH1B, MDH2, MDP1, MED11, MED12L, MEIS1, MERTK, MESD, METTL21A, METTL25B,
MIA2, MIF4GD, MINDY1, MKKS, MLST8, MLXIP, MMAB, MMS22L, MON1B, MORN5, MPC1, MPC2, MPP1, MPPE1, MPV17, MPZL2, MRM2, MRPL15, MRPL43, MRPS18A, MRPS18B, MRPS6, MS4A8, MSI2, MTARC2,
MTRF1L, MUL1, MUSK, MVB12B, MYB, MYG1, MYO3A, NAA38, NAAA, NANOS1, NANS, NAP1L5, NARS2, NCAPH, NCBP3, NCKAP5, NDRG2, NDUFA13, NDUFA3, NDUFA8, NDUFAF3, NDUFB7, NDUFC2, NDUFC2-KCTD14, NDUFS2,
NDUFS6, NDUFS7, NDUFS8, NDUFV2, NEFH, NEK11, NEK2, NEK5, NELL2, NFIA, NFIC, NFYC, NHLRC3, NIBAN1, NIM1K, NIT1, NKAIN3, NLGN3, NME9, NMNAT3, NNT, NPL, NPR2, NPR3, NPRL2,
NPY1R, NQO1, NR2F1, NRSN2, NSUN7, NT5DC1, NUCB1, NUCB2, NUDT19, NUDT7, NUP62, NUP62CL, NWD1, NYNRIN, OAZ2, OCA2, ODF2, OGDHL, OPCML, OSBP2, OSBPL3, OTUB2, OTX2, P4HTM, PACRG,
PAG1, PAGR1, PAK4, PAK5, PAMR1, PAQR5, PARD3B, PARM1, PARS2, PARVB, PASK, PBX1, PCBD1, PCBD2, PCBP4, PCYOX1, PCYT1B, PDE8A, PDSS2, PDZRN4, PECR, PER3, PEX11A, PEX12, PFN2,
PGM5, PHKB, PHPT1, PHYHD1, PHYHIPL, PIERCE1, PIERCE2, PIGT, PIH1D1, PIK3AP1, PIR, PLA2G4A, PLAGL1, PLAGL2, PLBD1, PLCH1, PLCL1, PLD3, PLEKHA6, PLEKHB2, PLOD1, PLPP3, PLPPR5, PLTP, PNKD,
PNMA8A, POLR2L, POLR3E, PON2, POPDC3, PPARA, PPARGC1A, PPIF, PPIL6, PPM1H, PPP1R1B, PPP1R7, PPP2R1A, PRDM11, PRDM16, PRDX2, PRDX4, PRDX5, PRELID2, PRICKLE1, PRIMPOL, PRKCQ, PRMT2, PROS1, PRPF38A,
PRR14L, PSAP, PSMB10, PTER, PTGDS, PTGS1, PTPA, PTPN3, PTPRC, PTPRM, PTPRN2, PTRHD1, RAB11FIP2, RAB36, RAB3IP, RAB4A, RABGAP1L, RABL2A, RABL2B, RAD1, RANBP3L, RAPGEF5, RASSF4, RASSF5, RAVER2,
RBM47, RCBTB2, REEP1, RETSAT, RFPL1, RFPL2, RFPL3, RFPL4A, RFPL4AL1, RGL2, RGS22, RGS9BP, RHBDD2, RHOG, RIDA, RIOX2, RND2, RNF144A, RNF157, RNF167, ROPN1L, ROR2, RPA2, RPL13A, RPL18A,
RPL29, RPL3, RPLP1, RPN1, RPS14, RPS2, RPS9, RPUSD4, RRAGB, RRP9, RSAD2, RSPH1, RSPH4A, RSRP1, RTN4, RUFY1, S1PR1, SAMHD1, SAMM50, SATB2, SAXO6, SCN11A, SCN4B, SCN5A, SDCCAG8,
SDHA, SDHB, SDK2, SEC13, SELENBP1, SELENON, SELENOP, SELENOW, SEMA4G, SEMA6D, SERINC5, SERPINB1, SERPINF1, SERPING1, SERTM1, SFRP5, SFT2D3, SFXN4, SGMS1, SHC3, SHISAL1, SIRT2, SKA1, SKIDA1, SKP2,
SLC10A7, SLC12A8, SLC13A3, SLC13A4, SLC15A2, SLC16A12, SLC17A8, SLC20A2, SLC22A17, SLC22A5, SLC22A8, SLC23A2, SLC24A1, SLC24A2, SLC24A3, SLC24A4, SLC25A12, SLC25A27, SLC29A3, SLC2A12, SLC31A1, SLC35A4, SLC35B4, SLC38A3, SLC39A11,
SLC39A12, SLC40A1, SLC41A1, SLC44A1, SLC4A10, SLC4A4, SLC4A5, SLC5A3, SLC5A5, SLC5A6, SLC7A8, SLC9D1, SLCO3A1, SLIT3, SLITRK6, SMARCA2, SMARCD3, SMDT1, SNAPC5, SNCAIP, SND1, SNED1, SNTA1, SNTG1, SNTN,
SNX2, SNX29, SNX29P2, SNX3, SNX30, SOSTDC1, SOX5, SPACA9, SPAG17, SPAG4, SPAG6, SPAG8, SPATA18, SPATA20, SPIDR, SPOCK1, SPTBN1, SPTLC3, SRGAP3, SSBP2, SSNA1, SSR4, SSTR2, ST18, ST3GAL1,
ST6GALNAC5, STARD13, STEAP1, STEAP1B, STIM1, STK36, STOML3, STOX1, STPG1, STRA6, STRC, STRCP1, STX16, SUCLG2, SUGP2, SUMF2, SUMO3, SUOX, SWI5, SYBU, SYS1, TACR3, TAF4B, TAFA1, TANC2,
TAOK3, TARS2, TBC1D1, TBC1D30, TBC1D31, TBCD, TBL1X, TBL1Y, TC2N, TCEAL1, TCN2, TCTN2, TCTN3, TDRD3, TDRD6, TDRD7, TECR, TEKT1, TEKT2, TENM4, TEX2, TEX264, TFIP11, THAP3, THRB,
TIMM10B, TIMM17B, TLCD2, TLE4, TLR4, TM2D1, TM9SF2, TMC5, TMED5, TMED8, TMEM106C, TMEM116, TMEM120A, TMEM132C, TMEM14A, TMEM170A, TMEM179B, TMEM185A, TMEM218, TMEM219, TMEM231, TMEM232, TMEM245, TMEM50B, TMEM59,
TMEM69, TMEM72, TMEM86A, TMEM8B, TMEM9, TMEM94, TMUB2, TNFAIP8, TNFSF10, TOB1, TOB2, TPD52L2, TPP1, TPPP3, TRAF5, TRAPPC9, TREX1, TRIL, TRIM32, TRMT112, TRMT9B, TRO, TRPV4, TSEN2, TSNAXIP1,
TSPAN11, TTC21A, TTC5, TTLL9, TTN, TUBB4B, TUBGCP3, TXLNA, TXN2, UBE2G2, UBR7, UBXN1, UBXN10, UBXN11, UCKL1, UGT2A1, UNC119, UQCR11, UQCRC1, USH2A, USP11, USP2, USP39, VANGL1, VAT1L,
VCAM1, VPS28, VPS36, VPS51, VRK3, VSTM4, VWA3A, VWA8, WDR17, WDR49, WDR54, WDR7, WDR91, WDR93, WFIKKN2, WHRN, WIF1, WNT5A, WNT5B, WRAP53, WSCD2, WWC1, XYLT2, ZHX1, ZKSCAN7,
ZMYND10, ZNF32, ZNF449, ZNF473, ZNF474, ZNF852, ZSWIM5
